# abnormal cell mass

Organism: Mus musculus
Source: Mouse Genome Informatics, Mammalian Phenotype annotations of single-gene genotypes

anomaly in the total physical bulk or volume of a cell compared to the normal state

Genes whose perturbation gives this phenotype (1):
- Nsmce2 (NSE2/MMS21 homolog, SMC5-SMC6 complex SUMO ligase): Nsmce2<Gt(AA0032)Wtsi>/Nsmce2<Gt(AA0032)Wtsi> PMID:26443207

Further genes annotated to more specific terms (1):
- Rb1cc1 (RB1-inducible coiled-coil 1)

Identifier: MP:0003902
Parent terms: is a abnormal cell morphology
Child terms with annotated genes: decreased cell mass (1)
